# stomatitis

Organism: Homo sapiens
Source: Harmonizome dataset HPO Gene-Disease Associations
Set type: phenotype
Association: gene-phenotype associations by mapping disease genes to disease phenotypes
Measurement: association by data aggregation

Genes (8):
ORAI1, IL1RN, CD40LG, NCF4, ITK, NLRP12, NLRP3, LMBRD1

Link: http://compbio.charite.de/hpoweb/showterm?id=HP:0010280
